Gene set: PMC4943968 F4
Species: Homo sapiens
Database: Enrichr library PFOCR Pathways 2023
Study: PMC4943968
Set type: genes read from a pathway figure of a published paper
Resource: https://pfocr.wikipathways.org/

Genes (17):
CDK1, MDM2, CDK2, CDK7, BUB3, CDC45, SMAD2, ORC5, CDC25A, CDC6, ORC3, DBF4, RAD21, SMAD3, PCNA, SKP2, E2F4
